Organism: Danio rerio
Source: Alliance of Genome Resources disease annotations
Evidence codes: IEA electronic annotation

Associated genes (2):
- mef2ca (myocyte enhancer factor 2ca): implicated via orthology, IEA based on MEF2C (Hsa)
- mef2cb (myocyte enhancer factor 2cb): implicated via orthology, IEA based on MEF2C (Hsa)

Disease: neurodevelopmental disorder with hypotonia, stereotypic hand movements, and impaired language
An autosomal dominant intellectual developmental disorder that is characterized by global developmental delay with hypotonia, poor motor development with limited walking, impaired intellectual development with poor or absent speech, and behavioral abnormalities and that has material basis in an autosomal dominant mutation of the MEF2C gene on chromosome 5q14.3.
Identifier: DOID:0070050
Synonyms: autosomal dominant mental retardation 20; INTELLECTUAL DISABILITY, STEREOTYPIC MOVEMENTS, EPILEPSY, AND/OR CEREBRAL MALFORMATIONS; MEF2C-related condition; MEF2C-related disorder; Mental retardation, stereotypic movements, epilepsy, and/or cerebral malformations; MRD20
Parent terms: is a autosomal dominant intellectual developmental disorder; is a epilepsy; is a stereotypic movement disorder; is a Muscle Hypotonia; is a speech disorder
